Organism: Mus musculus (genes given as human orthologs)
Source: Harmonizome dataset Allen Brain Atlas Adult Mouse Brain Tissue Gene Expression Profiles
Set type: tissue
Association: gene-tissue associations by differential expression of gene across tissues
Measurement: gene expression by in situ hybridization

High expression (312):
KLK7, ANO4, SLA2, ZMYM1, ZGRF1, MRGPRX1, CA1, TREX2, SPDYA, POMT1, OR51I1, GSTM3, SAP30L, BRIX1, GZMH, ETFBKMT, TLX1, SPAG9, CIMAP1A, TMEM86B, AMER1, VIPR2, DIS3, MOGS, KIF12,
ADAMTS14, CD300C, BUD23, PPL, PARD3B, DCAF10, TGM1, P2RY2, GINS4, HSF2BP, FLNC, KCTD15, MSANTD1, BORA, MAK16, YTHDF3, LZTS2, MAP3K13, RND3, EPRS1, TMEM213, PKN3, MIEN1, PTCD2, TBC1D31,
MATN3, RNASEH2A, SGCA, NUBP1, DQX1, TSKS, ALKBH4, CLPB, ERAL1, TRADD, PFN3, GJB5, FKBP11, LRRC61, NDUFB4, ARB2A, PWWP2B, MEP1B, TMEM207, MRPL12, FBF1, TATDN1, PYCR3, ORC5, LYSMD1,
STK32A, NOL12, EVPL, CEACAM1, PRR14L, HSPB2, SURF2, TPD52L3, YEATS2, UPK3BL1, ADAM23, THEM6, IL4, GPR143, ORC1, ANKRD16, BATF, ABCB9, RNF113A, LMTK1, CST9L, MPLKIP, CCDC198, NUDT22, UFD1,
EIF1AD, TSEN2, MTAP, SPRTN, CELSR2, TLR7, CLEC4A, CEP290, CDX4, PROSER1, CTSE, UBR1, TAF6L, CCR7, EID3, AKTIP, EIF1AX, TRAF1, HOXD9, TMEM185A, DIAPH3, HES6, SART3, MRPL16, SEC14L4,
RFK, ARRDC3, NCDN, BFAR, ZZZ3, PCYT2, MS4A5, LYZL4, ESPL1, PLP1, BCO1, ABCF1, WDR5B, ICAM4, KRT26, N4BP2, ARHGEF18, NECTIN4, RAB8A, TCF15, KCNQ4, CDKN2D, LRIG2, DTNB, POPDC3,
WDR59, BLTP3A, MAP7, BCL7B, TUBB4A, GRHPR, TNK2, UPP2, PPP1R3G, SIMC1, LSM3, QDPR, GPC2, YWHAH, SLC2A9, ATR, FLT4, GFI1, EXOC3L1, EXOC2, CCDC9B, HCCS, PRDX1, NABP1, LSG1,
RBM46, LSM4, MUC6, ARL14EP, TMEM87A, ESYT1, CSAD, TRIP4, ZFAND2A, DNAI7, SMU1, NUDT5, VAMP8, SCAMP1, PHOSPHO1, SLC7A2, STRIP1, WDR1, TMEM143, AGMAT, PLS1, KRT25, PMS2, TOPBP1, FARSA,
SAMD3, MRPL20, TCAIM, MPPE1, EML4, SARM1, LOC390937, CEP250, WDR41, PHLDA2, PELI3, GLRX, FBN2, PFDN1, EP400, ZDHHC3, S1PR2, RHBDD3, CDK1, MECOM, SVIP, ZNF449, MMP9, DMAP1, CBR1,
TTYH2, BRICD5, ERCC5, ERI2, NUDT7, ENTPD7, C11orf52, TBC1D2, ALLC, LRRC75B, MTA3, PCSK7, SEZ6L2, MVB12B, HABP4, PAQR9, ZNF566, ZNF654, TALDO1, PPP1R14A, TMIGD1, TMEM102, KLHL40, PPIG, FERMT3,
PSMG1, RPS6KB1, DNAJA1, TEFM, GABRP, RRP36, MRPL41, SAMD11, ATG2A, RWDD1, TTI2, PGAP4, AP3S1, GEM, ZIK1, FBLN7, HYCC1, NIF3L1, LPIN1, CHODL, PTCD3, EPHB2, UBE2R2, ENPP2, PAPPA,
MAP2K6, ACTB, KRT13, APOBEC2, ATP1B3, PIGZ, C3orf62, MRPS2, MRPL47, MUC5B, CYREN, CDCA7, ART3, RABGEF1, EIF6, PSMD6, STYXL1, POC5, FAT1, PIGO, TMEM216, IL33R, PGLS, NUP42, HDDC2,
APLP1, SYT15, TUFT1, CISD2, LAMTOR4, SUPV3L1, NOL6, PGLYRP2, ASB13, NCK1, SOWAHD, C6orf47

Low expression (301):
OSGEP, COL8A2, TCEANC, PCDHGA7, APOBEC4, NLRP12, C1QTNF2, PCK2, SERP2, TREM1, BTNL2, NPFF, MPZL3, AP5B1, TNFRSF18, KIF4A, WFDC5, COL8A1, VWDE, INS, PRR14, KLHL41, AIF1, GLDC, IFI44L,
MYOD1, TXN2, PCCA, TOM1, FSHR, C1QB, DRD1, SUCLG2, THEMIS, ZNF865, GMNC, SLC46A2, SLC35D4, PDE7B, EHD2, IL5, SLC25A38, NADK, FER1L5, ARL15, PNLIPRP2, PGK2, TOR3A, OR9Q1, TICAM1,
TOM1L1, CNTNAP3, C3AR1, STUM, KLRB1, TXNDC2, FAM124A, C6orf15, OPN3, SYCP3, PATE2, CDON, PBXIP1, MTRF1L, OR6B1, PCSK4, SH3BP2, CXCR1, KDM6A, TPM3, SH3YL1, ACKR2, OSR1, OR2T6, UNC5D,
ST6GALNAC2, TAF6, ATP7A, GASK1B, CNTLN, GCFC2, GPR20, LRRC38, NPAS2, SLC39A1, SPATA24, TRPC7, FMO2, NAT8B, CDH1, GTF3C4, OSBPL3, LPXN, SNRNP40, RBFOX2, GALNT15, LYPD5, SPNS3, BRDT, RGSL1,
MIXL1, FAM227A, MUSTN1, RALGAPB, FAM181B, EPHA2, GLCE, PPIC, FRMPD2, METTL22, OR5J2, MIDN, IL17RA, PHF2, UNK, DNAI3, DXO, HIPK2, ZNF616, SOX4, FOXG1, MEIOC, UHRF2, ZDHHC11, SNAI2,
SUSD5, C2orf81, LOC102288414, ADGRF2P, UBE2Z, SH2D7, ZC3H6, SMC1B, IL16, HOXB1, OTOA, TCFL5, LURAP1, MYOM3, KPRP, ZNF384, TBC1D1, LRRK2, SLCO2A1, CPA3, CLDN4, RGS12, NUMBL, ZNF551, HIC1,
C8orf76, SNX33, NSL1, DNAH2, PHF3, NEURL2, SLC9A3, H2BC7, NRARP, GSC2, MAPK4, TRIM55, GDF1, ALOXE3, ARHGAP32, GPR161, LPAR5, FANCB, CCDC71L, PCDHA7, PCDHGB6, ATF5, UBTF, VAX1, DUSP2,
IGF2R, NDP, SAFB, ARMC10, CPXM2, SEL1L3, DPT, ALG3, GARIN5B, ZNF648, PCDHGA6, AMBN, TMEM119, ZPLD1, SIX5, SLC16A7, ACMSD, RAB12, VPS13B, MTMR12, PRKX, DEFB116, RNF215, NOS3, LCN10,
FZD3, SDC3, GPA33, SEMA3G, PRG2, SSR4, CD36, FCGR2B, SUSD6, AEBP1, PDZRN4, LOC100129924, PPIE, STEAP3, PIM1, ANO2, TMEM52, IL21R, ZDHHC23, FBXL16, TNRC6C, PKD1L2, ZFAND3, CPNE2, GPR142,
DLC1, OR6A2, C16orf96, NR2C2, HELZ, ZW10, SH2D4B, PSME3IP1, CRX, CDC42EP4, AUTS2, KDM2A, SH3RF1, ZNF641, MDM4, RBM15, CDH9, CD19, PSMB10, ARID5A, IGFBP1, DEUP1, DOCK5, PPP1R10, RHBG,
NAGS, POLE2, PNISR, RREB1, CSHL1, FFAR3, TDP1, UGT2B17, CYYR1, CBX7, ZNF445, OTOP1, FCER1G, CCBE1, C10orf53, CFAP44, RIC1, SLC6A16, RBM39, CAPSL, ZC3H7B, D2HGDH, STARD8, CSNK2A2, CHRNA5,
NRXN1, TMEM237, ST14, TRPC3, PROX1, KHSRP, KCTD12, REC114, MMRN1, SAR1A, CFAP141, MC3R, CCR8, RGL3, SMAGP, ARL4A, C7, ANG, POLQ, ZNF778, MEI4, MORN2, FGF6, SETDB1, DLG3,
FJX1

Gene set: r4 part of ventral parvicellular reticular formation
